# putrescine oxidase activity

Organism: Mus musculus
Source: Gene Ontology annotations
Aspect: molecular function
Evidence codes: IEA electronic annotation; ISO sequence orthology; ISS sequence or structural similarity

Catalysis of the reaction: H2O + O2 + putrescine = 4-aminobutanal + H2O2 + NH4+.

Genes annotated directly (4):
- Aoc1 (amine oxidase, copper-containing 1): enables, ISS; ISO; IEA
- Aoc1l1 (amine oxidase copper containing 1-like 1): enables, IEA; ISO
- Aoc1l2 (amine oxidase copper containing 1-like 2): enables, IEA; ISO
- Aoc1l3 (amine oxidase copper containing 1-like 3): enables, IEA; ISO

Identifier: GO:0050232
Synonyms: putrescine:oxygen oxidoreductase (deaminating)
Parent terms: is a diamine oxidase activity
